Organism: Mus musculus
Source: Gene Ontology annotations
Aspect: biological process
Evidence codes: IEA electronic annotation; ISO sequence orthology

Genes annotated directly (1):
- Rdh10 (retinol dehydrogenase 10 (all-trans)): involved in, ISO; IEA

Genes annotated directly: involved in, ISO (5):
- Rdh1 (retinol dehydrogenase 1 (all trans))
- Rdh16 (retinol dehydrogenase 16)
- Rdh16f2 (RDH16 family member 2)
- Rdh19 (retinol dehydrogenase 19)
- Rdh9 (retinol dehydrogenase 9)

GO term: positive regulation of retinoic acid biosynthetic process
Any process that activates or increases the frequency, rate or extent of retinoic acid biosynthetic process.
Identifier: GO:1900054
Synonyms: activation of retinoic acid anabolic process; positive regulation of retinoic acid anabolic process; up regulation of retinoic acid anabolic process; up-regulation of retinoic acid anabolic process; upregulation of retinoic acid anabolic process
Parent terms: is a positive regulation of hormone metabolic process; is a positive regulation of vitamin metabolic process; is a positive regulation of lipid biosynthetic process; is a regulation of retinoic acid biosynthetic process
Regulates: positively regulates retinoic acid biosynthetic process
